Organism: Danio rerio
Source: Alliance of Genome Resources curated wild-type expression
Aspect: zebrafish anatomy

Genes expressed here (5):
- runx2b (RUNX family transcription factor 2b): (Larval:Protruding-mouth, RNA in situ) PMID:22390748; (Hatching:Pec-fin, RNA in situ) PMID:23091072; 1 more
- runx2a (RUNX family transcription factor 2a): (Larval:Protruding-mouth, RNA in situ) PMID:22390748
- sox9a (SRY-box transcription factor 9a): (Larval:Protruding-mouth, RNA in situ) PMID:22390748
- sox9b (SRY-box transcription factor 9b): (Larval:Protruding-mouth, RNA in situ) PMID:22390748
- col10a1a (collagen, type X, alpha 1a): (Juvenile:Days 30-44, RNA in situ) PMID:27829009

Structure: osteoprogenitor cell
Identifier: ZFA:0009184
Synonyms: osteoprogenitor cells
Parent terms: is a anatomical entity; is a single fate stem cell
